Organism: Xenopus laevis
Source: Xenbase phenotype annotations

Genes whose perturbation gives this phenotype (1):
- rab7a.L (RAB7A, member RAS oncogene family L homeolog): morpholino injection PMID:34096568

Phenotype: abnormal upper blastopore lip morphology
Any unspecified morphological anomaly of the upper blastopore lip, such as, for example, abnormal shape or colour.
Identifier: XPO:0101758
Synonyms: abnormal morphology of upper blastopore lip
